Generalized vitiligo
Homo sapiens, Enrichr library DisGeNET

Set type: genes associated with a disease
Resource: https://www.disgenet.org

Genes (26):
- AIS1
- BTNL2 (butyrophilin like 2)
- CAT (catalase)
- CCR6 (C-C motif chemokine receptor 6)
- COMT (catechol-O-methyltransferase)
- CTLA4 (cytotoxic T-lymphocyte associated protein 4)
- FOXD3 (forkhead box D3)
- FOXP1 (forkhead box P1)
- GZMB (granzyme B)
- HAVCR2 (hepatitis A virus cellular receptor 2)
- HLA-DQA1 (major histocompatibility complex, class II, DQ alpha 1)
- LGALS9 (galectin 9)
- LRR1 (leucine rich repeat protein 1)
- MBL2 (mannose binding lectin 2)
- MYG1 (MYG1 exonuclease)
- NLRP1 (NLR family pyrin domain containing 1)
- PTPN22 (protein tyrosine phosphatase non-receptor type 22)
- RERE (arginine-glutamic acid dipeptide repeats)
- SMOC2 (SPARC related modular calcium binding 2)
- TH (tyrosine hydroxylase)
- TNF (tumor necrosis factor)
- TSBP1 (testis expressed basic protein 1)
- TSLP (thymic stromal lymphopoietin)
- TYR (tyrosinase)
- VDR (vitamin D receptor)
- XBP1 (X-box binding protein 1)
